CAMTA2 (calmodulin binding transcription activator 2)
Homo sapiens, ChIP-Atlas target genes

Method: ChIP-seq peaks within 1 kb of the transcription start site, averaged over public experiments; at most 1,000 genes are listed

Genes ranked by mean peak score (1000):
NPAS4, IQSEC3, XKR7, MTRNR2L2, HTR5A, CPLX2, CELSR3, RAB37, WDR74, MTRNR2L8, L1CAM, GLRA1, INSM2, BARHL1, PPP5D1P, CALM3, DNAJB4, EPHA10, SNAP25, CHGB, CALM2, MAPK8IP2, NTSR2, ADARB1, STX16,
POLR2J3, SIRT4, SST, PCNA, H4C12, RANBP3, DTD2, MRPL40, HIRA, LHFPL5, MMP24, HPCA, DDAH2, HEMK2, NPPB, LEMD3, PTPRS, ABCC6, ENOSF1, GCFC2, DNAJC6, SCRT1, CDIP1, SCGN, IKZF3,
HEATR5A, SRRM3, CUL7, MED23, DHRS4L2, THOC3, CCNL1, NBPF1, PTPRN, GTF3C3, ANK1, RNF130, SNRPB2, RFC1, NUP214, BRMS1L, CYB5R4, H4C11, HDAC2, DPY19L4, SLC25A21, ANKRD36, CHGA, WDR36, TMEM230,
SLC12A5, KCNK12, MRPL44, CCDC88A, TEFM, SLC35F5, HDAC4, E2F6, TRIM44, SLC7A6OS, PRMT7, CCDC92B, DHDDS, SCFD1, VGF, PHF1, TMEM106B, NUF2, ITPRID2, NSFL1C, ZFP1, NOB1, MARCHF4, OGDHL, TSEN15,
UNC80, FAM227B, DTWD1, VWC2L, RBM28, POLR3E, TOP3B, LTV1, HECTD1, PMS2, GDAP1L1, FMNL3, AIMP2, ZSCAN30, POLE4, NOL7, KATNA1, RMND5A, PLEKHM3, PET117, KAT14, SPATC1L, EBAG9, SNRPB, SCAMP3,
MTF2, MMAA, LRRC59, EFCAB13, ZNF337, TCFL5, PSMF1, PRKRA, PJVK, KDM3A, CHRNB2, MTRFR, MIPOL1, RSPH3, NCOA3, EIF4A3, ABCA3, DCP1A, ARL6IP1, NAE1, ANKRD36C, ODC1, NUBP1, H4C3, RABGGTA,
NDUFS7, CEP68, PSMD3, NME1-NME2, NME1, HNRNPC, PEX3, ADAT2, AAR2, AHI1, LZTR1, COPS8, ANKRD36B, ZC3H6, PDE4C, BIRC6, GEMIN2, RTL10, GNB1L, DDX1, FUS, SAYSD1, HSPE1-MOB4, HSPE1, HSPD1,
SLC39A3, C12orf57, SEH1L, NHLRC1, THUMPD1, NRL, DCAF11, TIGD1, PUM2, G2E3, EIF4E2, RBM18, MRRF, TMEM186, PMM2, RPL31, PHF3, AATF, TMEM242, TRIP4, TINF2, NAGK, MARCHF7, ITFG2, RBM45,
LUC7L, FANCL, FAM177A1, FASTKD4, SEZ6, MTIF2, DCAF10, STEAP1, IPO4, CFL2, WTAP, USPL1, SOD2, HMGB1, SUMF2, SGF29, TBC1D19, SEC23A, PIGU, IDH3B, C14orf119, ACIN1, VRK2, TMX4, PNPT1,
GMNN, EVI5, OSBPL8, MORN2, DHX57, PGBD5, TATDN3, PMVK, NSL1, RBBP9, EFTUD2, DNAAF19, PRMT5, MFF, KANSL3, MRTFB, QTMAN, CRLS1, SLC35A2, AGPS, PTDSS1, MTERF3, MED15, DHRS4L1, SCRT2,
WASHC1, SURF6, MAT2A, GOT2, GOSR2, VPS16, PCED1A, GAGE2C, GAGE2B, GAGE2A, RPL5, GCA, CEP295, UTP11, ZNF292, UFL1, KDM8, DCP1B, CWC25, USP40, DYNLT2, PMS1, ORMDL1, ERMARD, CMTR2,
TMEM41A, NDUFS3, KBTBD4, INTS12, GSTCD, XRN2, SRSF6, SMIM8, B3GALT4, TM9SF1, RPL10A, NCOA5, DIABLO, RAB5IF, ANKAR, ZCCHC7, ATXN2L, IFT56, RWDD1, RSRC1, NAA20, PYGB, ZNG1A, MANBAL, CRH,
CALM1, WWOX, TRDMT1, KAT5, GOPC, CTNNB1, ZFYVE27, SARAF, ZNF451, LSM2, CPPED1, TRMT11, EIF2S2, HES3, GINS3, AMZ2, SPAG16, METTL9, SUPT3H, SULT6B1, OPA1, NXF1, COPS7A, CEBPZOS, STX18,
EPM2A, ZNF84, C16orf46, ZNF248, POLR3B, PBLD, NDUFAF5, MRPS35, HNRNPH3, ESF1, PHF20, MVK, DHRS4, PIGF, GINS1, FBXO33, DDX18, CRIPT, P4HA1, CDK5RAP1, TBC1D32, SNX17, HMGA1, H4C15, H4C14,
EIF2B4, TTPAL, THUMPD2, KDM1A, UBE2Q1, POLR2C, SPOP, PPP6R3, MICU2, BCL7C, ANAPC1, OXA1L, TMX3, TMEM18, PDCD6IP, CCDC102B, THUMPD3, ZNFX1, ZNF343, RPS7, HBQ1, API5, TCAIM, MRPL45, COMMD1,
CCT4, USP42, TRAK2, STRADB, RPS15A, DTX2, CERS6, AARS2, PSMD12, MRPL21, IGHMBP2, TMEM169, SRSF1, PECR, ORC4, MED31, MBD5, C17orf75, C17orf100, ASNSD1, ASDURF, ZNF165, TASOR, MSL2, DNAJC10,
SRP54, ATP5F1E, ZNF843, RAD54L2, CPQ, ZNF23, RMDN2, ZNG1F, ZNG1E, ZNG1C, MOB4, WDR89, SF3B6, RPS3A, PTP4A2, PARK7, GDAP1, FAM228B, CENPW, RRN3, HINFP, ACYP2, ZSWIM7, TTC19, TANK,
MRPL3, DLD, CDC5L, CASC3, ZC3H15, SLBP, PCMTD2, MAP1LC3B, HM13, FBXO31, SLC35A3, DNAH14, VTA1, TRIAP1, NMBR, L3HYPDH, JKAMP, PTPN4, ZNF721, IFT70A, TRMT61B, SYP, PIGG, NOC3L, AP5S1,
H3C3, CCNC, AQR, CETN3, ACSL3, ACTR5, TRMU, PPIL2, LATS1, LAMP1, KAAG1, FARSB, FAM133B, DENND6A, DCDC2, YAE1, TMEM181, STT3B, SNF8, RNASEH1, NR1D1, NEK1, GPN1, COG7, CCDC121,
SVOP, APMAP, AGBL3, USP37, PSMD7, POLR3D, NID1, CNOT9, CDCA7, WDR35, TOB1, RANBP2, GNPDA2, COQ9, COCH, CIAPIN1, TMX1, SAR1B, MKS1, MARCHF8, HDDC2, ACAD9, URGCP, UBE2D4, TRMT6,
MCM8, KLHL9, CHRM4, TSEN54, RUSF1, RCBTB2, ORC2, LRP2BP, CASKIN2, ANKRD37, ADK, STAM2, RIF1, HPS5, GTF2H1, DNER, TOMM22, POLR1B, PAPOLA, NUP54, RSL1D1, LONP2, FBXO30, DTNBP1, ABCC11,
POLR2D, OPRM1, NUP153, MTR, EXO1, CLEC16A, KIAA1586, FITM2, MMADHC, GPCPD1, MDP1, UHMK1, GMCL1, TTI2, TEX14, RAD51C, PNP, CNPPD1, CCDC107, ADGRG6, XKR9, STK38, SRSF7, SDHAF3, PNPO,
NOL11, LOC112694756, LACTB2, HES6, CKLF-CMTM1, CKLF, ARFGAP3, ALG1, UNC50, NGDN, COA5, ADI1, ZNF326, MLKL, CRTAP, TTC12, MTMR2, CSNK2A1, CFDP1, TSN, SMARCAL1, RBM12, MFAP3, LDAH, GALM,
FAM114A2, CPNE1, USP4, MNMIP1, SEC13, PALB2, H1-4, DCTN5, ZBTB35, TTI1, RPRD1B, MAPK1, EIF3CL, EIF3C, VPS29, USP14, STAU1, STAT1, SCG3, RAD9B, GRM1, DDX27, CIMIP6, XPC, PGRMC2,
LSM3, LIMS1, HLCS, DMTF1, CDC73, ZSCAN26, ZC3H10, TRIT1, STK25, ZCCHC3, TBC1D13, SDCBP, RGPD8, RGPD6, RGPD5, OPLAH, FRA10AC1, CITED2, ASCC3, AFF4, WDR27, METTL3, FANCD2, C6orf120, TP53RK,
TAF1B, SLC25A10, RBM7, C6orf136, C11orf71, TPK1, RTF2, RPTOR, RALGAPA1, LRRC37A3, SACK1D, ZNF322, TMEM101, LRCH3, FERMT1, CD320, ADAM22, SCAMP5, PRORP, PPP2R3C, NOP9, DHRS1, PRKDC, MCM4, UBXN4,
SPATA2, NPRL2, LDHA, CYB561D2, ATIC, MTHFD2, HINT3, HACE1, GARS1, CC2D1A, BRME1, TPH2, TMEM237, RPIA, NAT10, EXOC2, ERGIC3, C10orf88, AP3S2, ZSCAN9, ZC3H7A, TOX4, TASP1, SC5D, RAB2B,
PRKN, POMZP3, PACRG, OXSM, NGLY1, MAP3K4, ERLIN1, SRCAP, SF3B5, RBL1, PSMG1, PRKAR1A, NANP, LOC730183, CNTRL, C5, SCRIB, IFNAR1, CIZ1, YTHDC1, THADA, SDC4, HBS1L, DSTYK, ATP6V0D1,
SRSF2, RIOK1, PREPL, NDUFV2, NDUFA12, MYNN, MFSD11, DCTN1, CAMKMT, CAGE1, TRIM67, THTPA, RARS1, PCNX4, NABP1, IMMP1L, GOLGA4, ELP4, COPS7B, CCT2, TTC32, SLC25A36, SERINC3, RHOB, KPNA5,
GEMIN7, SLC44A1, SLC35H1, POU2F1, PDRG1, MKRN2, MITD1, CRNKL1, CFAP61, CEP120, CCDC83, ALKBH2, PCYOX1, NSG2, HOOK1, GOSR1, FIP1L1, CYCS, TIMM21, SECISBP2, NEURL2, HMGN3, FBXO15, DHX40, CTSA,
CCDC43, TRPC4AP, TARS3, STMN3, RPS3, PARP2, NFKBIZ, MRPL42, LCLAT1, FTCDNL1, COMMD2, CEP350, C1orf53, SRSF11, FOXJ3, FNDC3A, ZNF180, TUBD1, SLC3A2, RPS6KB1, MYLIP, FBXO4, DNAJA1, APTX, SELENOI,
PPP2R3B, PCK2, MTAP, MRPL17, MBIP, COX18, BIRC5, ADGRF3, ZNF219, TOMM34, TBCD, RPL22L1, RAB18, PPP1CB, PGBD2, HLTF, DLGAP4, CHMP4A, ARL14EP, WDFY1, SESN1, POLR3G, MBLAC2, KIF16B, HEXD,
FER, DDX59, CEP192, BAG2, XRCC5, SRRT, RNF149, POGK, NDUFAB1, CUL5, ZNF391, WBP2, SSNA1, RAE1, PFDN4, MTX2, DYNLRB2, ANAPC2, ZNF26, STXBP6, SLC36A4, SF3A1, RAD50, NFU1, FAAH,
CCDC157, BTN3A2, ARPP19, ACAT2, ZC3H14, WDR43, USP47, STX4, NEDD8-MDP1, NEDD8, MRS2, INTS2, GMPR2, PEX39, R3HCC1, PDE1C, MIA2, SPTSSA, PRPF39, NCAPG, ESYT3, ZNF184, TM9SF4, RPP21, MRPL19,
EIF2AK3, WASHC4, TAB2, SNX5, NRSN1, MNAT1, MGME1, ENTPD6, CHD1, ANKRD39, UQCC2, TRA2A, THBS4, STK4, SIRT5, PCSK1, NDUFB6, NDUFAF1, MTX3, LENG8, ITGB3BP, EFCAB7, EDEM2, DDRGK1, COMMD8,
CLCC1, CCNI, ACTR2, ZBTB45, PYURF, PPIH, PIGY, PDP2, NDUFAF2, HERC3, ERCC8, DDX19A, CD302, MEMO1, KLHL12, CENPH, ALG6, TXNDC15, PLD6, NOP14, KCTD18, HS3ST2, GRK4, ELOVL1, ZKSCAN8,
TBX3, TBC1D7-LOC100130357, TBC1D7, SUMF1, SOS1, MRPL12, LOC100287896, LIPT2, FRG1, EIF2B3, DUS2, DDX28, ZNG1B, ZFR, VAMP1, TACO1, METTL18, FIRRM, WASHC2C, UCKL1, SCNN1G, ROMO1, PTPDC1, PSME4, NT5C3A,
NFS1, KCTD5, HEATR3, EEF1AKMT4-ECE2, EEF1AKMT4, DUSP12, ALG3, ZFP30, SLC71A1, CYP20A1, CSTF1, CBFB, AURKA, ANXA7, ZNF76, YTHDC2, TAB1, SLX1B, SLX1A, PDAP1, KAT7, FAM120B, BUD31, BOLA2B, BOLA2,
MRPL33, IMPDH2, AMMECR1L, ZSWIM9, UGGT1, SLC25A13, SF3A3, PRMT2, PHOSPHO2, NAPB, MRPS5, LIG1, IQCH, CFAP210, CC2D1B, AAGAB, TCP1, SRP68, RPS6, PSMD14, NUP62, NBN, MRPL18, METTL2A, KIF15,
KIAA1143, IL4I1, EPS8, DCLRE1C, ATF5, AFTPH, UBE2D1, TSSC4, TMEM248, STEAP2, SRSF5, RPL37, PPM1D, POLG, NUDT15, IFT88, ATRN, AGL, ZSCAN12, WIPI2, SPTLC1, SERINC1, PSMD6, PPP4R3B, PKIB
